Organism: Homo sapiens
Source: Enrichr library Rare Diseases GeneRIF ARCHS4 Predictions
Set type: genes associated with a disease
Resource: https://www.ncbi.nlm.nih.gov/gene/about-generif

Genes (200):
ADAMTS7 ADGB AFDN AGBL2 AK7 ALDH7A1 ANKRD66 APOBEC4 ARHGAP28 ARHGAP39 ARMC3 ASAP3 BMPR1A C11orf16 C11orf97 C1orf87 C2orf81 C6orf118 C7orf57 CAPSL CC2D2A CCDC146 CCDC17 CCDC190 CCDC33
CCDC40 CCDC78 CD164L2 CDHR3 CDHR4 CEP126 CETN2 CFAP100 CFAP126 CFAP144 CFAP157 CFAP206 CFAP221 CFAP263 CFAP276 CFAP43 CFAP44 CFAP45 CFAP46 CFAP52 CFAP54 CFAP57 CFAP65 CFAP69 CFAP70
CFAP90 CFAP91 CHST6 CIBAR2 CIMAP3 CIMIP1 CLXN CNGA4 COL4A5 CR392000.1 CROCC CYP2F1 DAW1 DCDC1 DCDC2B DENND2B DNAAF1 DNAH10 DNAH11 DNAH12 DNAH2 DNAH3 DNAH5 DNAH6 DNAH7
DNAH9 DNAI1 DNAI2 DNAI3 DNAI7 DNAJC10 DNAL1 DNALI1 DOCK1 DOCK7 DRC1 DRC3 DRC7 DRC9 DYDC2 DYNC2H1 DYNLRB2 DZIP1L EFCAB12 EFHC1 EML1 FAM216B FAM227A FAM81B FANK1
FHAD1 FKBP10 FOXJ1 FRMPD2 GAS2L2 GLI3 HOATZ HYDIN IFT140 IFT172 IFT22 IFT81 INTU KIAA2012 KIF19 KIRREL1 LDLRAD1 LRP6 LRRC10B LRRC23 LRRC46 LRRC71 LRTOMT MAP3K19 MAPK15
MDH1B MID1 MORN5 MPDZ MYH10 NAV2 NEK10 NEK11 NFATC4 NPHP1 NWD1 NYNRIN ODAD1 ODAD2 ODF2L PARVA PLEKHA5 PLEKHS1 PPIL6 PTK2 PTK7 PTPN14 PTPRG RAI14 RFX3
ROPN1L RP11-467J12.4 RSPH1 RSPH10B RSPH4A SAXO2 SCGB1A1 SHROOM3 SNTN SPA17 SPAG17 SPAG6 SPATA18 SPEF1 SPEF2 SPMIP6 STARD9 STK33 STOML3 TCTN1 TEAD1 TEKT1 TEKT2 TEX26 TEX9
TIPE1 TJP1 TMEM231 TMEM232 TMEM67 TMEM98 TNFRSF19 TOGARAM2 TPPP3 TSPAN19 TSPAN6 TTC29 TTLL9 TUBA4B UBXN10 VWA3A VWA3B WDR19 WDR27 WDR38 WDR90 WTIP ZBBX ZMYND10 ZNF474

Gene list: Encephalocele
